Gene list: commissural neuron axon guidance
Species: Danio rerio
Database: FishEnrichr library Phenotype GeneRIF
Set type: genes linked to the term through PubMed papers that mention both

Genes (18):
- arnt2 (aryl hydrocarbon receptor nuclear translocator 2)
- boc (BOC cell adhesion associated, oncogene regulated)
- dcc (DCC netrin 1 receptor)
- efnb2a (ephrin B2a)
- fzd3a (frizzled class receptor 3a)
- lhx2b (LIM homeobox 2b)
- ntn5 (netrin 5)
- pitpnaa (phosphatidylinositol transfer protein, alpha a)
- robo2 (roundabout, axon guidance receptor, homolog 2 (Drosophila))
- robo3 (roundabout, axon guidance receptor, homolog 3 (Drosophila))
- scrib (scribble planar cell polarity protein)
- sema3d (sema domain, immunoglobulin domain (Ig), short basic domain, secreted, (semaphorin) 3D)
- shha (sonic hedgehog signaling molecule a)
- sim1a (SIM bHLH transcription factor 1a)
- slit1a (slit homolog 1a (Drosophila))
- slit2 (slit homolog 2 (Drosophila))
- slit3 (slit homolog 3 (Drosophila))
- vangl2 (VANGL planar cell polarity protein 2)
